BIOCARTA_FEEDER_PATHWAY
Homo sapiens, MSigDB 2026.2.Hs, BioCarta pathways

Feeder Pathways for Glycolysis. The glycolytic pathway begins with the simple sugar glucose and leads to pyruvate and eventually the Kreb's cycle. Dietary carbohydrates include a variety of sugars that are funneled into glycolysis to supply energy, including other monosaccharides, disaccharides, and polysaccharides like starch. Fructose is an abundant monosaccharide in fruit, and is also found along with glucose in the common disaccharide sucrose. Fructose enters glycolysis by different pathways in the liver and muscle. In muscle, fructose is a substrate of hexokinase, like glucose, and enters the pathway directly as fructose 6-phosphate. In liver, hexokinase is present in very low levels and fructose passes through a more complex pathway. Fructose is first phosphorylated to form fructose 1-phosphate, which is then split into glyceraldehyde and dihydroxyacetone phosphate to enter glycolysis as glyceraldehyde 3-phosphate. The sugar mannose also enters glycolysis at this point, first being converted to mannose 6-phosphate that is then isomerized to produce fructose 6-phosphate. Lactose is a disaccharide found in milk, and is composed of glucose and galactose. Galactose only differs from glucose in its stereochemistry at one position, but must be converted to glucose to enter glycolysis. The first step is phosphorylation to produce galactose 1-phosphate. Then, a UDP nucleotide group is exchanged between galactose 1-phosphate and UDP-glucose. The result of this reaction is the production of glucose 1-phosphate and UDP-galactose. UDP-galactose is enzymatically converted to UDP-glucose, which is then converted to glucose 1-phosphate in the next round of this loop. Glucose 1-phosphate is isomerized to produce glucose 6-phosphate, part of the glycolytic pathway. The complex polysaccharides starch and glycogen differ in their source and in their structure (they have different bonds between each individual sugar unit) but they are both composed entirely of glucose subunits polymerized together. Starch is found in plants and is digested to release individual glucose molecules in the digestive tract that are absorbed and transported to the tissues. Glycogen is the main storage carbohydrate in animals, and is mobilized by liver and muscle to release glucose when hormones like adrenalin indicate that a burst of energy is required. When glucose is mobilized from glycogen, it is released as glucose 1-phosphate. In muscle, there is no enzyme present that converts glucose 1-phosphate to glucose, so the only fate of this glucose 1-phosphate is to enter glycolysis after being converted glucose 6-phosphate. Deficiencies in the enzymes that direct sugars into glycolysis have distinct clinical effects in some cases. Lactose intolerance is very common in many parts of the world, and is caused in adults by a reduction in the enzyme that breaks lactose down into galactose and glucose in the intestine. Some individuals suffer from the genetic condition galactosemia, in which they lack the enzymes to convert galactose to glucose. The accumulation of galactose leads to mental retardation, liver damage and cataracts unless dietary intake of galactose is controlled.

Members (9):
- HK1 (hexokinase 1)
- LCT (lactase)
- PYGM (glycogen phosphorylase, muscle associated)
- KHK (ketohexokinase)
- PYGL (glycogen phosphorylase L)
- PGM1 (phosphoglucomutase 1)
- TREH (trehalase)
- MPI (mannose phosphate isomerase)
- TPI1 (triosephosphate isomerase 1)
